Set: 17-beta-Estradiol-3-glucuronide
Species: Homo sapiens
Database: Harmonizome dataset HMDB Metabolites of Enzymes
Link: http://www.hmdb.ca/metabolites/HMDB06224
Set type: metabolite
Association: protein-metabolite associations by manual literature curation
Measurement: association by literature curation

Genes (19):
- GUSB (glucuronidase beta)
- UGT1A1 (UDP glucuronosyltransferase family 1 member A1)
- UGT1A10 (UDP glucuronosyltransferase family 1 member A10)
- UGT1A3 (UDP glucuronosyltransferase family 1 member A3)
- UGT1A4 (UDP glucuronosyltransferase family 1 member A4)
- UGT1A5 (UDP glucuronosyltransferase family 1 member A5)
- UGT1A6 (UDP glucuronosyltransferase family 1 member A6)
- UGT1A7 (UDP glucuronosyltransferase family 1 member A7)
- UGT1A8 (UDP glucuronosyltransferase family 1 member A8)
- UGT1A9 (UDP glucuronosyltransferase family 1 member A9)
- UGT2A1 (UDP glucuronosyltransferase family 2 member A1 complex locus)
- UGT2A3 (UDP glucuronosyltransferase family 2 member A3)
- UGT2B10 (UDP glucuronosyltransferase family 2 member B10)
- UGT2B11 (UDP glucuronosyltransferase family 2 member B11)
- UGT2B15 (UDP glucuronosyltransferase family 2 member B15)
- UGT2B17 (UDP glucuronosyltransferase family 2 member B17)
- UGT2B28 (UDP glucuronosyltransferase family 2 member B28)
- UGT2B4 (UDP glucuronosyltransferase family 2 member B4)
- UGT2B7 (UDP glucuronosyltransferase family 2 member B7)
